# RFX5 (regulatory factor X5)

Organism: Homo sapiens
Source: ChEA3 tissue library, breast
Content: genes co-expressed with the factor in samples of this tissue

Co-expressed genes (300):
RRM2B, APH1A, DCPH1, EIF4B, PPM1D, TBK1, PPM1H, CAND1, NRAS, DDX23, PSMD4, KLHL12, ZDHHC20, ZNF572, TOP2B, PLEKHF2, SETDB1, TRIM37, NBN, UBFD1, MCRS1, DHX40, CCDC117, CERS2, CDC42SE1,
SMG8, PRMT6, RMND1, TRAFD1, APPBP2, RPL30, PSMD6, ATXN7L3B, USP32, RNF139, TDRKH, PI4KB, CPNE3, ARPP19, SIKE1, CCT3, SNX4, PSMB4, PPP6R3, HENMT1, MREG, HMGN1, CEP15, HIPK1, LEO1,
MRPL9, ZNF627, KDM4A, CSDE1, HEATR6, ZBTB2, TMEM183A, INTS14, LTAP1, ZFP62, MTMR4, GRHL2, MIER3, JPT2, GFRA1, ANKRD18EP, SRSF1, VPS45, SMARCD2, MOAP1, ENSA, TUBD1, TRUB1, ISOC1, GLE1,
SYTL5, PIP5K1A, TRIQK, TAF11, GPD1L, BCAS2, RPS6KB1, INTS2, AP4E1, FAM120AOS, STX6, B3GALNT1, HLTF, PSPC1, SPOPL, RP11-248C1.3, THOC7, LYSET, ZNF287, MTFR1, BOD1, MTA2, TSPYL1, ADAR, ASB7,
RPS27, GPHRB, NCOA3, ADRA2C, BAMBI, DDB2, KDM5B, DCAF11, TLK2, MSI2, RMDN1, ABAT, HAUS4, SPPL2A, NELFCD, GOLGA5, TAF7, WDR88, DHX9, ZNF687, ZNF239, ZBTB6, H2AC10P, COG3, PIK3R3,
CRNKL1, ZMYND11, ZNF217, ZNF410, RPS17, HARS2, SIX4, ATP6V1C1, RGS9BP, TBC1D30, CCDC170, GSKIP, SOCS4, PRELID3B, DDB1, VPS72, RPE, HNRNPH2, PCCB, TOPBP1, LAPTM4B, PIK3R4, UBE4A, FRAT2, INTS8,
DNAJC14, ISY1-RAB43, ZNF75D, NHP2, DCLRE1B, EARS2, TYW2, ZFP1, AGGF1, MTMR1, ANXA9, PPP1R3D, CCNT1, FOXA1, CREBZF, XPO1, RRN3, GNPNAT1, TDG, TGIF2, NUDT12, OTUD6B, SLC35A1, STARD10, TRPM7,
KRT18, ZNF322, PCDHA6, COIL, EIF3E, CNOT8, TWF1, PREX1, ATMIN, MYO5C, LYSMD1, CDK4, AP1G1, PCDHA7, MBTPS1, RPRD1A, FREM2, CMTR2, GTF2IP4, DNPEP, XBP1, ZNF174, SKIC8, HECTD1, SETD3,
WASHC5, C17orf58, ZSWIM3, ZNF510, DPP3, DCTN5, EPB41L5, AP1S1, MED13, SP3, SLC39A9, FTSJ3, ATP5MC2, BMI1, RAD23B, HNRNPF, PDIK1L, KANSL2, PAIP1, BRIP1, CTPS2, LMNB1, PPP4R2, EEIG2, TP53INP1,
SPTSSB, SULF2, MYL12B, BOLA1, ZSCAN32, ZMYM2, KHNYN, STARD7, RAB39B, UBP1, ANKRD27, RPLP0, COPG1, DNAJC13, HNRNPC, MAZ, DENND2D, NSD1, DHX15, BEND3P1, LARP4, SPIN3, MCM2, AP1M2, HDAC1,
DCAF7, CDYL2, NIPSNAP1, DDX43, RAP2C, TMEM164, POLR3C, ZNF146, JADE3, ANKRD46, UBL3, DPY19L4, TTF2, COP1, ESR1, SLC25A38, ZNF354A, VIRMA, PDCD2, BBS10, ZBTB33, ADAMTS19, FBXW11, VTI1B, RPL7A,
KIF22, TRIAP1, DARS2, OSGIN2, CPSF6, ZNF24, GTF2E1, RIDA, ERI2, XPOT, TADA1, H3C6, RPS15A, COPB2, ZDHHC23, SLC25A24, RP11-611O2.3, NMD3, GOLPH3L, CLTC, GZF1, C6orf120, ENOPH1, TARBP2, FAM199X
